Organism: Homo sapiens
Source: Harmonizome dataset GAD Gene-Disease Associations
Set type: disease
Association: gene-disease associations curated from genetic association studies
Measurement: genetic association by data aggregation from genome-wide association and other genetic association studies

Genes (35):
- CTLA4 (cytotoxic T-lymphocyte associated protein 4)
- TGFB1 (transforming growth factor beta 1)
- PSMB9 (proteasome 20S subunit beta 9)
- IL6 (interleukin 6)
- PRR3 (proline rich 3)
- IL1A (interleukin 1 alpha)
- IL1RN (interleukin 1 receptor antagonist)
- TNF (tumor necrosis factor)
- PDCD1 (programmed cell death 1)
- TAP1 (transporter 1, ATP binding cassette subfamily B member)
- NFKB1 (nuclear factor kappa B subunit 1)
- HLA-B (major histocompatibility complex, class I, B)
- IL1B (interleukin 1 beta)
- IL1R2 (interleukin 1 receptor type 2)
- HLA-DQB1 (major histocompatibility complex, class II, DQ beta 1)
- MICA (MHC class I polypeptide-related sequence A)
- IL10 (interleukin 10)
- VEGFA (vascular endothelial growth factor A)
- PSMB8 (proteasome 20S subunit beta 8)
- HLA-E (major histocompatibility complex, class I, E)
- NFKBIA (NFKB inhibitor alpha)
- ANKH (ANKH inorganic pyrophosphate transport regulator)
- HLA-C (major histocompatibility complex, class I, C)
- ERAP2 (endoplasmic reticulum aminopeptidase 2)
- IL23R (interleukin 23 receptor)
- SOD2 (superoxide dismutase 2)
- ABCF1 (ATP binding cassette subfamily F member 1)
- GNL1 (G protein nucleolar 1)
- IL1R1 (interleukin 1 receptor type 1)
- HLA-DRB1 (major histocompatibility complex, class II, DR beta 1)
- IL4 (interleukin 4)
- ERAP1 (endoplasmic reticulum aminopeptidase 1)
- TRADD (TNFRSF1A associated via death domain)
- ANTXR2 (ANTXR cell adhesion molecule 2)
- TAP2 (transporter 2, ATP binding cassette subfamily B member)

Gene set: ankylosing spondylitis
A bone inflammation disease that results_in inflammation in the joints of the spine and pelvis. The disease has_symptom pain, has_symptom stiffness in the spine, has_symptom stiffness in the neck, has_symptom stiffness in the hips, has_symptom stiffness in the jaw and has_symptom stiffness in the rib cage. (Human Disease Ontology, DOID_7147)
